Organism: Bos taurus
Source: Gene Ontology annotations
Aspect: molecular function
Evidence codes: IEA electronic annotation

Genes annotated directly (1):
- DUS3L: enables, IEA

GO term: tRNA-dihydrouridine47 synthase activity
Catalysis of the reaction: a 5,6-dihydrouracil47 in tRNA + NAD(P) = H+ + a uracil47 in tRNA + NAD(P)H.
Identifier: GO:0102265
Parent terms: is a tRNA dihydrouridine synthase activity
